Organism: Homo sapiens
Source: Alliance of Genome Resources disease annotations
Evidence codes: IAGP association of genotype and phenotype; IEA electronic annotation

Associated genes (2):
- CAD (carbamoyl-phosphate synthetase 2, aspartate transcarbamylase, and dihydroorotase): implicated via orthology, IEA based on pyr-1 (Cel)
- UMPS (uridine monophosphate synthetase): implicated via orthology, IEA based on umps-1 (Cel) | implicated, IAGP

Disease: orotic aciduria
A pyrimidine metabolic disorder that is characterized by an excessive secretion of orotic acid in urine.
Identifier: DOID:0050833
Synonyms: hereditary orotic aciduria; hereditary orotic aciduria, type 1; OPRT AND ODC DEFICIENCY; Orotate phosphoribosyltransferase and omp decarboxylase deficiency; OROTATE PHOSPHORIBOSYLTRANSFERASE AND OROTIDYLIC DECARBOXYLASE DEFICIENCY; Oroticaciduria 1
Parent terms: is a pyrimidine metabolic disorder; is a purine-pyrimidine metabolic disorder
